microRNA set: NONHSAG024547
Species: Homo sapiens
Database: miEAA, NPInter mature

microRNAs (2):
- hsa-miR-668-3p
- hsa-miR-491-3p
